basal ectoplasmic specialization (GO:0061832)
Homo sapiens, miEAA, GO Annotations indirect mature

microRNAs (50):
hsa-miR-1273h-5p, hsa-miR-1292-3p, hsa-miR-1298-3p, hsa-miR-130a-5p, hsa-miR-149-3p, hsa-miR-194-5p, hsa-miR-208a-5p, hsa-miR-208b-5p, hsa-miR-23a-3p, hsa-miR-23b-3p, hsa-miR-23c, hsa-miR-24-3p, hsa-miR-3065-5p, hsa-miR-30b-3p, hsa-miR-30c-1-3p, hsa-miR-30c-2-3p, hsa-miR-3122, hsa-miR-3140-3p, hsa-miR-3144-3p, hsa-miR-3145-5p, hsa-miR-338-3p, hsa-miR-3689a-3p, hsa-miR-3689b-3p, hsa-miR-3689c, hsa-miR-3913-5p,
hsa-miR-4252, hsa-miR-4284, hsa-miR-450a-1-3p, hsa-miR-4528, hsa-miR-4728-5p, hsa-miR-4793-3p, hsa-miR-555, hsa-miR-592, hsa-miR-597-5p, hsa-miR-634, hsa-miR-6513-5p, hsa-miR-665, hsa-miR-6776-5p, hsa-miR-6779-5p, hsa-miR-6780a-5p, hsa-miR-6785-5p, hsa-miR-6788-5p, hsa-miR-6799-5p, hsa-miR-6861-5p, hsa-miR-6883-5p, hsa-miR-7106-5p, hsa-miR-7159-5p, hsa-miR-7703, hsa-miR-7977, hsa-miR-887-5p
